GO term: 1-phosphatidylinositol-3-phosphate 5-kinase activity
Species: Rattus norvegicus
Database: Gene Ontology annotations
Description: Catalysis of the reaction: a 1-phosphatidyl-1D-myo-inositol 3-phosphate + ATP = a 1-phosphatidyl-1D-myo-inositol 3,5-bisphosphate + ADP + H+.
Identifier: GO:0000285
Synonyms: phosphatidylinositol-3-phosphate 5-kinase activity
Parent terms: is a phosphatidylinositol kinase activity
Aspect: molecular function
Evidence codes: IBA biological aspect of ancestor; IEA electronic annotation; ISO sequence orthology

Genes annotated directly (1):
- Pikfyve (phosphoinositide kinase, FYVE-type zinc finger containing): enables, IEA; IBA; ISO
